# PHB(WBbt:0007808)

Organism: Caenorhabditis elegans
Source: WormEnrichr library Anatomic Associations WormBase 2018
Set type: genes associated with an anatomical structure

Genes (93):
ceh-14, hasp-1, peli-1, pdf-2, tub-1, arl-13, inx-13, gpa-9, clc-6, dkf-1, amx-1, inx-19, gpa-1, tbb-4, cnx-1, srp-2, srh-74, K07C11.10, pdf-1, odr-4, gpa-15, tax-6, cank-26, ceh-13, pkc-1,
osm-3, snai-1, pdfr-1, qui-1, kqt-3, odr-8, gcy-12, nlp-1, sra-39, jbts-14, dop-5, gpa-13, arrd-4, gpa-6, fut-1, npr-1, ncr-1, npr-5, dyf-3, che-2, Y55D5A.1, srh-18, ift-81, lite-1, pnc-1,
ser-3, sgk-1, srd-16, trak-1, gpa-14, mapk-15, myrf-1, clhm-1, vab-15, arl-6, rgs-3, gpa-3, sid-3, djr-1.2, pax-3, ncs-1, dyf-11, trpa-1, srb-6, eat-4, C33A12.4, flp-4, gpc-1, che-7, osm-10,
egl-43, nphp-4, ocr-2, unc-9, nphp-1, osm-9, nekl-1, ida-1, bra-1, R102.2, glp-1, hlh-14, mks-5, mir-124, gpa-2, flp-7, dmsr-1, cog-1
